# male gonad development variant

Organism: Caenorhabditis elegans
Source: WormBase phenotype annotations

Males exhibit variations in the reproductive system, from its formation to the mature structure compared to control.

Genes whose perturbation gives this phenotype (122):
- aat-4 (Amino acid transporter): (RNAi) WBPaper00036019
- aex-5 (Endoprotease aex-5): (RNAi) WBPaper00036019
- air-2 (Aurora/IPL1-related protein kinase 2): (RNAi) WBPaper00036019
- B0280.17 (K Homology domain-containing protein): (RNAi) WBPaper00036019
- B0412.6 (ncRNA): (RNAi) WBPaper00036019
- B0412.7 (ncRNA): (RNAi) WBPaper00036019
- baf-1 (Barrier-to-autointegration factor 1): (RNAi) WBPaper00036019
- bar-1 (Beta-catenin/armadillo-related protein 1): (RNAi) WBPaper00036019
- cbp-3 (histone acetyltransferase): (RNAi) WBPaper00036019
- cct-1 (T-complex protein 1 subunit alpha): (RNAi) WBPaper00036019
- cdc-25.2 (M-phase inducer phosphatase;M-phase inducer phosphatase cdc-25.2): (RNAi) WBPaper00036019
- cdk-1 (Cyclin-dependent kinase 1): (RNAi) WBPaper00036019
- cpsf-1 (Cleavage/polyadenylation specificity factor A subunit C-terminal domain-containing protein;putative cleavage and polyadenylation specificity factor subunit 1): (RNAi) WBPaper00036019
- cpsf-4 (Cleavage and polyadenylation specificity factor subunit 4): (RNAi) WBPaper00036019
- cyb-3 (G2/mitotic-specific cyclin-B3): (RNAi) WBPaper00036019
- cyd-1 (G1/S-specific cyclin-D): (allele) WBPaper00026839; (RNAi) WBPaper00036019
- cyl-1 (Cyclin L homolog cyl-1): (RNAi) WBPaper00036019
- dut-1 (dUTP diphosphatase): (RNAi) WBPaper00036019
- egl-5 (Homeobox protein egl-5): (RNAi) WBPaper00036019
- elac-2 (Zinc phosphodiesterase ELAC protein 2 homolog;ribonuclease Z): (RNAi) WBPaper00036019
- epi-1 (Laminin-like protein epi-1): (RNAi) WBPaper00036019
- exos-4.1 (Putative exosome complex component RRP41): (RNAi) WBPaper00036019
- F10E9.4 (uncharacterized protein): (RNAi) WBPaper00036019
- F10E9.5 (uncharacterized protein): (RNAi) WBPaper00036019
- F19B6.1 (Phosphoribosyltransferase domain-containing protein;Uridine kinase): (RNAi) WBPaper00036019
- F20D6.11 (Rieske domain-containing protein): (RNAi) WBPaper00036019
- F30A10.9 (PIN domain-containing protein): (RNAi) WBPaper00036019
- F53E2.2 (Actin-depolymerizing factor 1): (RNAi) WBPaper00036019
- fkh-6 (Forkhead transcription factor fkh-6): (RNAi) WBPaper00036019
- gbf-1 (Golgi-specific brefeldin A-resistance guanine nucleotide exchange factor 1 homolog): (RNAi) WBPaper00036019
- gei-4 (BZIP domain-containing protein): (RNAi) WBPaper00036019
- ggtb-1 (putative geranylgeranyl transferase type-2 subunit beta): (RNAi) WBPaper00036019
- gon-1 (A disintegrin and metalloproteinase with thrombospondin motifs gon-1;Peptidase M12B domain-containing protein): (RNAi) WBPaper00036019
- gpr-1 (G-protein regulator 1): (RNAi) WBPaper00036019
- gpr-2 (G-protein regulator 2): (RNAi) WBPaper00036019
- hcp-6 (Condensin-2 complex subunit hcp-6): (RNAi) WBPaper00036019
- hda-1 (Histone deacetylase 1): (RNAi) WBPaper00036019
- him-1 (Structural maintenance of chromosomes protein 1): (RNAi) WBPaper00036019
- him-14 (MutS protein homolog him-14): (RNAi) WBPaper00036019
- him-4 (EGF-like domain-containing protein;Ig-like domain-containing protein): (allele) WB:WBVar00143875; (allele) WB:WBVar00143876; (RNAi) WBPaper00036019
- hlh-12 (Helix-loop-helix protein hlh-12): (RNAi) WBPaper00036019
- hlh-3 (Helix-loop-helix protein 3): (RNAi) WBPaper00036019
- hmg-4 (FACT complex subunit SSRP1-A): (RNAi) WBPaper00036019
- hsp-3 (Heat shock 70 kDa protein C): (RNAi) WBPaper00036019
- icd-2 (Nascent polypeptide-associated complex subunit alpha): (RNAi) WBPaper00036019
- icp-1 (Inner centromere protein ARK-binding domain-containing protein): (RNAi) WBPaper00036019
- ify-1 (Securin-like protein): (RNAi) WBPaper00036019
- K09C8.2 (uncharacterized protein): (RNAi) WBPaper00036019
- kle-2 (Condensin-2 complex subunit kle-2): (RNAi) WBPaper00036019
- klf-3 (Kruppel-like factor 3): (RNAi) WBPaper00036019
- knl-2 (Kinetochore null protein 2): (RNAi) WBPaper00036019
- lam-2 (Laminin-like protein lam-2): (RNAi) WBPaper00036019
- let-526 (ARID domain-containing protein): (RNAi) WBPaper00036019
- let-716 (rRNA biogenesis protein RRP5): (RNAi) WBPaper00036019
- let-92 (Serine/threonine-protein phosphatase 2A catalytic subunit): (RNAi) WBPaper00036019
- lin-29 (C2H2-type domain-containing protein;Zinc finger transcription factor lin-29): (RNAi) WBPaper00036019
- lin-9 (Protein lin-9): (allele) WBPaper00004314
- lnkn-1 (Protein linkin): (RNAi) WBPaper00046064
- maph-1.1 (Microtubule-associated protein homolog maph-1.1): (RNAi) WBPaper00036019
- mcm-3 (DNA replication licensing factor MCM3): (RNAi) WBPaper00036019
- mfap-1 (Microfibrillar-associated protein 1): (RNAi) WBPaper00036019
- mig-38 (Abnormal cell migration protein 38): (RNAi) WBPaper00036019
- mig-5 (Segment polarity protein dishevelled homolog mig-5): (allele) WB:WBVar00241539; (allele) WB:WBVar00241555
- mig-6 (Papilin): (RNAi) WBPaper00036019
- mlt-2 (ANK_REP_REGION domain-containing protein): (RNAi) WBPaper00036019
- mog-4 (putative pre-mRNA-splicing factor ATP-dependent RNA helicase mog-4): (RNAi) WBPaper00036019
- mtr-4 (mRNA transport homolog 4): (RNAi) WBPaper00036019
- nhr-61 (Nuclear hormone receptor family member nhr-61;Nuclear receptor): (RNAi) WBPaper00036019
- nhr-67 (Nuclear hormone receptor family member nhr-67): (RNAi) WBPaper00035457
- nog-1 (Nucleolar GTP-binding protein 1): (RNAi) WBPaper00036019
- nos-2 (Nanos-type domain-containing protein): (RNAi) WBPaper00036019
- npp-9 (Nuclear Pore complex Protein): (RNAi) WBPaper00036019
- orc-1 (Origin recognition complex subunit 1): (RNAi) WBPaper00036019
- pha-4 (Defective pharyngeal development protein 4): (RNAi) WBPaper00036019
- pold-2 (putative DNA polymerase delta small subunit): (RNAi) WBPaper00036019
- pop-1 (Protein pop-1): (RNAi) WBPaper00036019
- prkl-1 (LIM zinc-binding domain-containing protein): (RNAi) WBPaper00036019
- prp-9 (Matrin-type domain-containing protein): (RNAi) WBPaper00036019
- pxf-1 (Rap guanine nucleotide exchange factor;Rap guanine nucleotide exchange factor 2): (RNAi) WBPaper00036019
- rap-1 (Ras-related protein Rap-1): (RNAi) WBPaper00036019
- rbm-22 (Pre-mRNA-splicing factor RBM22): (RNAi) WBPaper00036019
- rbmx-2 (RRM domain-containing protein): (RNAi) WBPaper00036019
- rho-1 (Ras-like GTP-binding protein rhoA): (RNAi) WBPaper00036019
- rpa-1 (putative replication factor A 73 kDa subunit): (RNAi) WBPaper00036019
- rpn-6.1 (putative 26S proteasome regulatory subunit rpn-6.1): (RNAi) WBPaper00036019
- rpn-7 (26S proteasome non-ATPase regulatory subunit 6): (RNAi) WBPaper00036019
- rps-21 (Small ribosomal subunit protein eS21): (RNAi) WBPaper00036019
- rps-28 (Small ribosomal subunit protein eS28): (RNAi) WBPaper00036019
- rps-29 (Small ribosomal subunit protein uS14): (RNAi) WBPaper00036019
- ruvb-1 (RuvB-like 1): (RNAi) WBPaper00046064
- ruvb-2 (RuvB-like 2): (RNAi) WBPaper00046064
- sacy-1 (RNA helicase): (allele) WBPaper00041364
- sas-5 (Spindle assembly abnormal protein 5): (RNAi) WBPaper00036019
- sec-11 (Signal peptidase complex catalytic subunit SEC11): (RNAi) WBPaper00036019
- smc-3 (Structural maintenance of chromosomes protein 3): (RNAi) WBPaper00036019
- smo-1 (Small ubiquitin-related modifier): (RNAi) WBPaper00036019
- snap-1 (Alpha-soluble NSF attachment protein;C2H2-type domain-containing protein): (RNAi) WBPaper00036019
- snu-66 (SNU66/SART1 family protein): (RNAi) WBPaper00036019
- spd-2 (Spindle-defective protein 2): (RNAi) WBPaper00036019
- spp-1 (Saposin B-type domain-containing protein): (RNAi) WBPaper00036019
- stn-1 (Syntrophin-1): (RNAi) WBPaper00036019
- stu-2: (allele) WB:WBVar00144717
- syf-1 (Pre-mRNA-splicing factor SYF1): (RNAi) WBPaper00036019
- sys-1 (Beta-catenin homolog sys-1): (RNAi) WBPaper00036019
- T07C4.3 (ANK_REP_REGION domain-containing protein): (RNAi) WBPaper00036019
- tba-2 (Tubulin alpha-2 chain): (RNAi) WBPaper00036019; (RNAi) WBPaper00046064
- tbb-2 (Tubulin beta-2 chain): (RNAi) WBPaper00036019; (RNAi) WBPaper00046064
- tin-9.2 (Mitochondrial import inner membrane translocase subunit Tim10B): (RNAi) WBPaper00036019
- tlk-1 (Protein kinase domain-containing protein;Serine/threonine-protein kinase tousled-like 1): (RNAi) WBPaper00036019
- tln-1 (FERM domain-containing protein;I/LWEQ domain-containing protein;Talin central domain-containing protein): (RNAi) WBPaper00036019
- tpxl-1 (TPX2 domain-containing protein): (RNAi) WBPaper00036019
- uaf-1 (Splicing factor U2AF 65 kDa subunit): (RNAi) WBPaper00036019
- unc-112 (Protein unc-112): (RNAi) WBPaper00036019
- unc-73 (CRAL-TRIO domain-containing protein;DH domain-containing protein;Rho guanine nucleotide exchange factor 26;Triple functional domain protein): (RNAi) WBPaper00036019
- W03F8.4 (EKC/KEOPS complex subunit TPRKB): (RNAi) WBPaper00036019
- Y54E10A.10 (Ribosome production factor 2 homolog): (RNAi) WBPaper00036019
- Y92C3B.4 (ncRNA): (RNAi) WBPaper00036019
- ZC434.4 (Ribosomal RNA-processing protein 7 homolog): (RNAi) WBPaper00036019
- zen-4 (Kinesin-like protein): (RNAi) WBPaper00036019
- zipt-7.1 (Zinc transporter zipt-7.1): (RNAi) WBPaper00036019
- ZK637.4 (uncharacterized protein): (RNAi) WBPaper00046064
- ZK899.2 (DUF7802 domain-containing protein): (RNAi) WBPaper00036019

Further genes annotated to more specific terms (27):
- C43H6.4 (PH domain-containing protein)
- cct-3 (T-complex protein 1 subunit gamma)
- cct-5 (T-complex protein 1 subunit epsilon)
- ceh-6 (Homeobox protein ceh-6)
- cpf-2 (RRM domain-containing protein)
- dsh-2 (DiSHevelled related)
- F27C1.3 (Dauer Up-Regulated)
- F54D1.6 (uncharacterized protein)
- F55F8.3 (Periodic tryptophan protein 2 homolog)
- gon-14 (HAT C-terminal dimerization domain-containing protein)
- hlh-2 (Helix-loop-helix protein hlh-2)
- K12H4.3 (Ribosome biogenesis protein BRX1 homolog)
- lin-12 (lin-12/Notch intracellular domain)
- lin-17 (Frizzled-4)
- nath-10 (RNA cytidine acetyltransferase)
- ptpn-22 (Protein-tyrosine-phosphatase)
- rpac-19 (putative DNA-directed RNA polymerases I and III subunit RPAC2)
- rpc-1 (DNA-directed RNA polymerase subunit)
- sna-2 (Small Nuclear RNA (snRNA) Associated protein)
- tag-335 (Mannose-1-phosphate guanylyltransferase catalytic subunit beta)
- ubc-7 (putative ubiquitin-conjugating enzyme E2 7)
- utp-14 (Small-subunit processome)
- W10C8.17 (ncRNA)
- wrm-1 (Armadillo repeat-containing protein wrm-1)
- xrn-2 (5'-3' exoribonuclease 2 homolog)
- Y45F10D.7 (Small-subunit processome Utp21 domain-containing protein)
- yars-2 (Tyrosine--tRNA ligase)

Identifier: WBPhenotype:0001675
Parent terms: is a reproductive system physiology variant; is a gonad development variant
Child terms with annotated genes: linker cell absent (3); male somatic gonad development variant (131); extra linker cells (6); linker cell detached (6)
